# GO0001957 intramembranous ossification

Organism: Homo sapiens
Source: miEAA, miRWalk GO mature

microRNAs (12):
- hsa-miR-103a-3p
- hsa-miR-124-3p
- hsa-miR-133a-3p
- hsa-miR-143-3p
- hsa-miR-16-5p
- hsa-miR-218-5p
- hsa-miR-296-3p
- hsa-miR-29b-3p
- hsa-miR-29c-3p
- hsa-miR-335-5p
- hsa-miR-34a-5p
- hsa-miR-9-5p
